Organism: Rattus norvegicus
Source: Gene Ontology annotations
Aspect: molecular function
Evidence codes: IBA biological aspect of ancestor; IDA direct assay; IEA electronic annotation; IMP mutant phenotype; ISO sequence orthology; ISS sequence or structural similarity; TAS traceable author statement

Genes annotated directly (13):
- Aqp1 (aquaporin 1): enables, IMP PMID:11804854; ISS; IBA; ISO
- Aqp10 (aquaporin 10): enables, IBA; IEA; ISO
- Aqp11 (aquaporin 11): enables, ISS; IBA; ISO
- Aqp12a (aquaporin 12A): enables, IBA
- Aqp2 (aquaporin 2): enables, TAS PMID:12176047; ISS; IBA; ISO
- Aqp3 (aquaporin 3 (Gill blood group)): enables, IDA PMID:7517548; IDA PMID:7526388; IBA; ISO
- Aqp4 (aquaporin 4): enables, IDA PMID:21251984; IDA PMID:7528931; IBA; IEA; 1 more
- Aqp5 (aquaporin 5): enables, TAS PMID:11773623; IDA PMID:7530250; IDA PMID:8621489; ISS; 2 more
- Aqp6 (aquaporin 6): enables, IDA PMID:10647010; ISS; ISO
- Aqp7 (aquaporin 7): enables, TAS PMID:11676488; IDA PMID:9252401; IBA; ISO
- Aqp8 (aquaporin 8): enables, TAS PMID:11278499; IDA PMID:11932260; IDA PMID:12774023; IDA PMID:15749715; 9 more
- Aqp9 (aquaporin 9): enables, IDA PMID:10205677; IDA PMID:11932260; IBA; ISO
- Mip (major intrinsic protein of lens fiber): enables, IDA PMID:11932260; IBA; IEA; ISO

Shown not to apply (2):
- Pdpn (podoplanin): enables, ISO
- Aqp6 : enables, IDA PMID:23485707

GO term: water channel activity
Enables the energy-independent facilitated diffusion of water through a transmembrane aqueous pore or channel.
Identifier: GO:0015250
Parent terms: is a water transmembrane transporter activity; is a channel activity
